Organism: Drosophila melanogaster
Source: Alliance of Genome Resources disease annotations
Evidence codes: IEA electronic annotation

Associated genes (125):
- Ace (Acetylcholine esterase): implicated via orthology, IEA based on BCHE (Hsa) | marker via orthology, IEA based on ACHE (Hsa)
- Acer (Angiotensin-converting enzyme-related): marker via orthology, IEA based on ACE (Hsa) | implicated via orthology, IEA based on ACE (Hsa)
- Aldh (Aldehyde dehydrogenase): implicated via orthology, IEA based on ALDH2 (Hsa)
- alpha-Cat (alpha Catenin): implicated via orthology, IEA based on Ctnna2 (Mmu)
- Ance (Angiotensin converting enzyme): marker via orthology, IEA based on ACE (Hsa) | implicated via orthology, IEA based on ACE (Hsa)
- Ance-2 (Ance-2): implicated via orthology, IEA based on ACE (Hsa) | marker via orthology, IEA based on ACE (Hsa)
- Ance-3 (Ance-3): implicated via orthology, IEA based on ACE (Hsa) | marker via orthology, IEA based on ACE (Hsa)
- Ance-4 (Ance-4): marker via orthology, IEA based on ACE (Hsa) | implicated via orthology, IEA based on ACE (Hsa)
- Ance-5 (Ance-5): implicated via orthology, IEA based on ACE (Hsa) | marker via orthology, IEA based on ACE (Hsa)
- Argp (Arginine phosphatase): implicated via orthology, IEA based on ACP1 (Hsa)
- C901 (C901): implicated via orthology, IEA based on NOTCH4 (Hsa)
- Cat (Catalase): implicated via orthology, IEA based on Cat (Rno)
- CatB (Catalase B): implicated via orthology, IEA based on Cat (Rno)
- Cbl (Cbl proto-oncogene): marker via orthology, IEA based on Cbl (Rno) | implicated via orthology, IEA based on CBLB (Hsa), Cblb (Rno); IEA based on Cblb (Rno)
- Cdk4 (Cyclin-dependent kinase 4): implicated via orthology, IEA based on Cdk4 (Mmu)
- CG10116 (uncharacterized protein): marker via orthology, IEA based on LIPC (Hsa)
- CG10163 (uncharacterized protein): marker via orthology, IEA based on LIPC (Hsa)
- CG13282 (uncharacterized protein): marker via orthology, IEA based on LIPC (Hsa)
- CG13950 (uncharacterized protein): marker via orthology, IEA based on Lgals3 (Rno)
- CG14297 (uncharacterized protein): implicated via orthology, IEA based on ACP1 (Hsa)
- CG17239 (uncharacterized protein): marker via orthology, IEA based on Prss2 (Rno)
- CG18258 (uncharacterized protein): marker via orthology, IEA based on LIPC (Hsa)
- CG18641 (uncharacterized protein): marker via orthology, IEA based on LIPC (Hsa)
- CG31954 (uncharacterized protein): marker via orthology, IEA based on Prss2 (Rno)
- CG32110 (uncharacterized protein): implicated via orthology, IEA based on Senp1 (Mmu)
- CG34355 (uncharacterized protein): marker via orthology, IEA based on THBD (Hsa)
- CG34448 (uncharacterized protein): marker via orthology, IEA based on LIPC (Hsa)
- CG43366 (uncharacterized protein): marker via orthology, IEA based on SERPINF1 (Hsa)
- CG4757 (uncharacterized protein): marker via orthology, IEA based on ACHE (Hsa)
- CG5162 (uncharacterized protein): marker via orthology, IEA based on LIPC (Hsa)
- CG5665 (uncharacterized protein): marker via orthology, IEA based on LIPC (Hsa)
- CG6431 (uncharacterized protein): marker via orthology, IEA based on LIPC (Hsa)
- CG7140 (uncharacterized protein): marker via orthology, IEA based on G6PD (Hsa)
- CG7560 (uncharacterized protein): implicated via orthology, IEA based on MTHFR (Hsa)
- CG8299 (uncharacterized protein): marker via orthology, IEA based on Prss2 (Rno)
- Cht10 (Chitinase 10): marker via orthology, IEA based on CHI3L1 (Hsa)
- Cht7 (Chitinase 7): marker via orthology, IEA based on CHI3L1 (Hsa)
- Cht9 (Chitinase 9): marker via orthology, IEA based on CHI3L1 (Hsa)
- Cyp12a4 (Cytochrome P450 12a4): implicated via orthology, IEA based on CYP27B1 (Hsa)
- Cyp12a5 (Cytochrome P450 12a5): implicated via orthology, IEA based on CYP27B1 (Hsa)
- Cyp12b2 (Cytochrome P450 12b2): implicated via orthology, IEA based on CYP27B1 (Hsa)
- Cyp12c1 (Cytochrome P450 12c1): implicated via orthology, IEA based on CYP27B1 (Hsa)
- Cyp12d1-d (Cytochrome P450 12d1 distal): implicated via orthology, IEA based on CYP27B1 (Hsa)
- Cyp12d1-p (Cytochrome P450 12d1 proximal): implicated via orthology, IEA based on CYP27B1 (Hsa)
- Cyp12e1 (Cytochrome P450 12e1): implicated via orthology, IEA based on CYP27B1 (Hsa)
- Cyp18a1 (Cytochrome P450 18a1): implicated via orthology, IEA based on CYP2R1 (Hsa)
- Cyp301a1 (Cytochrome P450 301a1): implicated via orthology, IEA based on CYP27B1 (Hsa)
- Cyp303a1 (Cytochrome P450 303a1): marker via orthology, IEA based on CYP2E1 (Hsa)
- Cyp49a1 (Cytochrome P450 49a1): implicated via orthology, IEA based on CYP27B1 (Hsa)
- Cyt-b5-r (Cytochrome b5-related): marker via orthology, IEA based on Fads2 (Rno)
- Dcp-1 (Death caspase-1): implicated via orthology, IEA based on Casp3 (Mmu) | marker via orthology, IEA based on Casp3 (Rno)
- Decay (Death executioner caspase related to Apopain/Yama): implicated via orthology, IEA based on Casp3 (Mmu) | marker via orthology, IEA based on Casp3 (Rno)
- Drice (Death related ICE-like caspase): implicated via orthology, IEA based on Casp3 (Mmu) | marker via orthology, IEA based on Casp3 (Rno)
- E2f1 (E2F transcription factor 1): implicated via orthology, IEA based on E2f1 (Mmu)
- Egfr (Epidermal growth factor receptor): marker via orthology, IEA based on Egfr (Rno)
- ema (endosomal maturation defective): implicated via orthology, IEA based on CLEC16A (Hsa)
- Est-P (Esterase P): marker via orthology, IEA based on ACHE (Hsa)
- ey (eyeless): implicated via orthology, IEA based on PAX4 (Hsa)
- Fas2 (Fasciclin 2): marker via orthology, IEA based on NCAM1 (Hsa)
- FoxP (Forkhead box P): implicated via orthology, IEA based on FOXP3 (Hsa)
- Fuca (alpha-L-fucosidase): marker via orthology, IEA based on FUCA1 (Hsa)
- fw (furrowed): marker via orthology, IEA based on SELE (Hsa)
- G6P (Glucose-6-Phosphatase): implicated via orthology, IEA based on G6pc2 (Mmu)
- Gad1 (Glutamic acid decarboxylase 1): implicated via orthology, IEA based on GAD2 (Hsa); IEA based on GAD2 (Hsa), Gad2 (Mmu)
- Gpxl (Glutathione peroxidase-like): marker via orthology, IEA based on GPX3 (Hsa)
- GstT1 (Glutathione S transferase T1): marker via orthology, IEA based on Gstt1 (Rno)
- GstT2 (Glutathione S transferase T2): marker via orthology, IEA based on Gstt1 (Rno)
- GstT3 (Glutathione S transferase T3): marker via orthology, IEA based on Gstt1 (Rno)
- GstT4 (Glutathione S transferase T4): marker via orthology, IEA based on Gstt1 (Rno)
- HDAC1 (Histone deacetylase 1): marker via orthology, IEA based on HDAC1 (Hsa), HDAC2 (Hsa)
- HDAC3 (Histone deacetylase 3): marker via orthology, IEA based on HDAC3 (Hsa)
- Hel25E (Helicase at 25E): implicated via orthology, IEA based on DDX39B (Hsa)
- IA-2 (IA-2 protein tyrosine phosphatase): implicated via orthology, IEA based on PTPRN (Hsa), PTPRN2 (Hsa), Ptprn (Rno), Ptprn2 (Mmu)
- ICA69 (Islet cell autoantigen 69 kDa): implicated via orthology, IEA based on ICA1 (Hsa)
- Idgf1 (Imaginal disc growth factor 1): marker via orthology, IEA based on CHI3L1 (Hsa)
- Idgf2 (Imaginal disc growth factor 2): marker via orthology, IEA based on CHI3L1 (Hsa)
- Idgf3 (Imaginal disc growth factor 3): marker via orthology, IEA based on CHI3L1 (Hsa)
- Idgf4 (Imaginal disc growth factor 4): marker via orthology, IEA based on CHI3L1 (Hsa)
- Idgf5 (Imaginal disc growth factor 5): marker via orthology, IEA based on CHI3L1 (Hsa)
- Idgf6 (Imaginal disc growth factor 6): marker via orthology, IEA based on CHI3L1 (Hsa)
- Jhedup (Juvenile hormone esterase duplication): marker via orthology, IEA based on ACHE (Hsa)
- knk (knickkopf): marker via orthology, IEA based on THBD (Hsa)
- Lerp (lysosomal enzyme receptor protein): implicated via orthology, IEA based on IGF2R (Hsa)
- Lnk (Lnk): implicated via orthology, IEA based on SH2B3 (Hsa)
- MBD-like (Methyl-CpG binding domain protein-like): implicated via orthology, IEA based on Mbd2 (Mmu)
- Mvl (Malvolio): implicated via orthology, IEA based on SLC11A1 (Hsa)
- Nos (Nitric oxide synthase): implicated via orthology, IEA based on Nos2 (Mmu)
- Octbeta2R (Octopamine beta2 receptor): marker via orthology, IEA based on Adrb1 (Rno)
- Octbeta3R (Octopamine beta3 receptor): marker via orthology, IEA based on Adrb1 (Rno)
- oxt (peptide O-xylosyltransferase): implicated via orthology, IEA based on XYLT1 (Hsa)
- Parp1 (Poly-(ADP-ribose) polymerase 1): implicated via orthology, IEA based on Parp1 (Mmu)
- PEK (pancreatic eIF-2alpha kinase): implicated via orthology, IEA based on EIF2AK3 (Hsa)
- pho (pleiohomeotic): implicated via orthology, IEA based on Yy1 (Rno)
- phtm (phantom): marker via orthology, IEA based on CYP2E1 (Hsa)
- pll (pelle): implicated via orthology, IEA based on Irak3 (Mmu)
- pnt (pointed): implicated via orthology, IEA based on ETS1 (Hsa)
- primo-1 (primo-1): implicated via orthology, IEA based on ACP1 (Hsa)
- primo-2 (primo-2): implicated via orthology, IEA based on ACP1 (Hsa)
- Ran (Ran): implicated via orthology, IEA based on RAN (Hsa)
- Sod1 (Superoxide dismutase 1): implicated via orthology, IEA based on SOD1 (Hsa)
- Sod2 (Superoxide dismutase 2 (Mn)): implicated via orthology, IEA based on SOD2 (Hsa)
- Sod3 (Superoxide dismutase 3): implicated via orthology, IEA based on SOD1 (Hsa)
- Spn31A (Serpin 31A): marker via orthology, IEA based on SERPINA7 (Hsa)
- Spn47C (Serpin 47C): marker via orthology, IEA based on SERPINA7 (Hsa)
- Spn85F (Serpin 85F): marker via orthology, IEA based on SERPINF1 (Hsa)
- SREBP (Sterol regulatory element binding protein): implicated via orthology, IEA based on SREBF2 (Hsa)
- sro (shroud): marker via orthology, IEA based on HSD11B2 (Hsa)
- Stat92E (Signal-transducer and activator of transcription protein at 92E): implicated via orthology, IEA based on Stat4 (Mmu)
- stumps (stumps): implicated via orthology, IEA based on BANK1 (Hsa)
- Tbp (TATA binding protein): implicated via orthology, IEA based on TBP (Hsa)
- Tehao (tehao): implicated via orthology, IEA based on TLR2 (Hsa), Tlr2 (Mmu) | marker via orthology, IEA based on TLR2 (Hsa), TLR4 (Hsa)
- Timp (Tissue inhibitor of metalloproteases): marker via orthology, IEA based on TIMP1 (Hsa), TIMP2 (Hsa)
- Tl (Toll): marker via orthology, IEA based on TLR2 (Hsa), TLR4 (Hsa) | implicated via orthology, IEA based on TLR2 (Hsa), Tlr2 (Mmu)
- Toll-9 (Toll-9): implicated via orthology, IEA based on TLR2 (Hsa), TLR3 (Hsa) | marker via orthology, IEA based on TLR2 (Hsa)
- Try29F (Trypsin 29F): marker via orthology, IEA based on Prss2 (Rno)
- Tsf2 (Transferrin 2): implicated via orthology, IEA based on TF (Hsa)
- tup (tailup): implicated via orthology, IEA based on ISL1 (Hsa)
- Ugt302K1 (UDP-glycosyltransferase family 302 member K1): marker via orthology, IEA based on Ugt1a1 (Rno)
- Ugt49B1 (UDP-glycosyltransferase family 49 member B1): marker via orthology, IEA based on Ugt1a1 (Rno)
- Ugt49B2 (UDP-glycosyltransferase family 49 member B2): marker via orthology, IEA based on Ugt1a1 (Rno)
- Vav (Vav guanine nucleotide exchange factor): marker via orthology, IEA based on Vav1 (Rno)
- Vmat (Vesicular monoamine transporter): marker via orthology, IEA based on SLC18A2 (Hsa) | implicated via orthology, IEA based on Slc18a2 (Rno)
- wfs1 (wolfram syndrome 1): implicated via orthology, IEA based on WFS1 (Hsa)
- Zir (Zizimin-related): implicated via orthology, IEA based on Dock8 (Rno)
- Zw (Zwischenferment): marker via orthology, IEA based on G6PD (Hsa)

Further genes annotated to more specific terms (6):
- Cisd2 (CDGSH iron sulfur domain 2)
- Hex-C (Hexokinase C)
- Hex-t1 (Hexokinase testis 1)
- Hex-t2 (Hexokinase testis 2)
- mt:ND1 (mitochondrial NADH-ubiquinone oxidoreductase chain 1)
- Sumo (Small ubiquitin like modifier)

Disease: type 1 diabetes mellitus
A diabetes mellitus that is characterized by destruction of pancreatic beta cells resulting in absent or extremely low insulin production.
Identifier: DOID:9744
Synonyms: autoimmune diabetes; brittle diabetes mellitus; CHILDHOOD ONSET DIABETES MELLITUS; diabetes mellitus, type I; IDDM; IDDM1
Parent terms: is a autoimmune disease of endocrine system; is a primary immunodeficiency disease; is a diabetes mellitus
Child terms with annotated genes: Wolcott-Rallison syndrome (1); immune dysregulation-polyendocrinopathy-enteropathy-X-linked syndrome (2); type 1 diabetes mellitus 2 (3); type 1 diabetes mellitus 5 (1); Wolfram syndrome (3)
